Organism: Homo sapiens
Source: Enrichr library MAGMA Drugs and Diseases
Set type: genes mapped to variants associated with a trait
Resource: https://github.com/nybell/drugsets/tree/main/DATA/GENESETS

Genes (31):
GGT1, PLA2G4A, UGT1A10, PRL, CYP1A2, PTGS1, ASIC1, CCL17, CYP2C19, GDF15, KCNQ2, MPO, PPARG, AKR1C3, CYP2D6, CYP3A4, CYP2C9, SCN4A, TNFRSF11A, ALB, PLCG1, KCNQ3, PLA2G2A, PTGS2, DDIT3,
UGT1A6, ANPEP, TRPM3, ALOX5, ASIC3, CYP2J2

Gene set: Diclofenac
